Organism: Homo sapiens
Source: Gene Ontology annotations
Aspect: molecular function
Evidence codes: IBA biological aspect of ancestor; IDA direct assay; IEA electronic annotation

Genes annotated directly (2):
- PON1 (paraoxonase 1): enables, IDA PMID:15098021; IDA PMID:7638166; IEA; IBA
- PON3 (paraoxonase 3): enables, IEA

GO term: aryldialkylphosphatase activity
Catalysis of the reaction: aryl dialkyl phosphate + H2O = dialkyl phosphate + an aryl alcohol.
Identifier: GO:0004063
Synonyms: aryltriphosphate dialkylphosphohydrolase activity
Parent terms: is a phosphoric triester hydrolase activity
